Relations of Homo sapiens YRDC in MSigDB transcription factor motif sets, through Pathway Commons

YRDC has its expression controlled by ATF2; ATP12A; CEBPA; CEBPB; CEBPG; DBP; E4F1; EBF2; ELF2; ELK1; ETS1; ETV4; FOXA1; FOXJ2; GABPA; GABPB2; GTF2A1; GTF2A2; HAND1; IRF1; LHX3; MAZ; MEIS1; NFIL3; ONECUT1.
YRDC has its expression controlled by PDX1; POU1F1; POU2F1; POU3F2; RREB1; SP1; SPI1; SRF; TEF; VSX1; ZNF384.